Organism: Homo sapiens
Source: miEAA, miRTarBase mature

microRNAs (19):
hsa-miR-193b-3p, hsa-miR-27a-3p, hsa-miR-29a-3p, hsa-miR-29b-3p, hsa-miR-29c-3p, hsa-miR-3124-3p, hsa-miR-3160-5p, hsa-miR-32-5p, hsa-miR-329-3p, hsa-miR-335-5p, hsa-miR-362-3p, hsa-miR-3667-3p, hsa-miR-3682-5p, hsa-miR-615-3p, hsa-miR-6734-3p, hsa-miR-6868-3p, hsa-miR-8485, hsa-miR-92a-3p, hsa-miR-92b-3p

microRNA set: HMGCR
